# leukocyte activation involved in immune response

Organism: Homo sapiens
Source: miEAA, miRPathDB GO Biological process mature

microRNAs (13):
hsa-miR-1181, hsa-miR-125b-5p, hsa-miR-133a-3p, hsa-miR-133b, hsa-miR-146a-5p, hsa-miR-155-5p, hsa-miR-200a-3p, hsa-miR-22-3p, hsa-miR-30a-5p, hsa-miR-324-3p, hsa-miR-34a-5p, hsa-miR-451a, hsa-miR-574-3p
